Organism: Homo sapiens
Source: Rat Genome Database disease ontology annotations
Evidence codes: IAGP association of genotype and phenotype

Genes annotated directly (3):
- LAMB3 (laminin subunit beta 3): IAGP from OMIM; IAGP from ClinVar PMID:10577906; IAGP from ClinVar PMID:10660342; 3 more
- LAMC2 (laminin subunit gamma 2): IAGP from ClinVar PMID:25741868
- LAMA3 (laminin subunit alpha 3): IAGP from ClinVar PMID:10366601; IAGP from ClinVar PMID:16473856; IAGP from ClinVar PMID:17576681; 2 more

Disease: Junctional Epidermolysis Bullosa 1B, Severe
Identifier: DOID:9001145
Synonyms: JEB1B
Parent terms: is a junctional epidermolysis bullosa Herlitz type
